EMX1 human tf ARCHS4 coexpression
Homo sapiens, Enrichr library ARCHS4 TFs Coexp

Set type: genes whose expression correlates most with the named gene across public RNA-seq samples
Resource: http://amp.pharm.mssm.edu/archs4

Genes (299):
AC025335.1, AC073657.1, ACTL8, ACVR2B, ADGRB1, ADGRB2, ADNP, AIFM1, ANKRD26, APC2, APLP1, APPL2, AQP2, ARHGDIG, ARL17A, ATP6V1G2, ATP8A2, B3GAT1, BCL2L10, BCL2L2-PABPN1, BEGAIN, BOD1, BRSK1, BRSK2, BTBD2,
BTG4, CA11, CABP1, CACNG3, CACNG8, CALM3, CAMK2A, CAMKV, CASKIN1, CATSPERQ, CCDC74A, CDCA8, CDH16, CDK5R1, CDK5R2, CELF3, CELF5, CEND1, CEP41, CHN1, CHRM1, CHST10, CLCNKB, CLIP3, CNIH2,
CNOT9, CSMD3, CTD-3105H18.14, CTNNA2, CTNND2, CTXN1, CTXN3, CYS1, DAQB-143M3.10, DDN, DDX51, DET1, DIRAS1, DLG4, DLGAP1, DLK1, DMRTB1, DNM1, DNMT1, DOC2A, DUS2, DUSP8, EBF4, EBLN1, ENC1,
ENHO, EXD3, EZHIP, FABP5P11, FAM131A, FAM131B, FAM13A, FAM163B, FAM229A, FAM234B, FOXD4, FOXG1, FOXH1, FZD8, GAL3ST1, GEMIN5, GNAO1, GOLGA2P2Y, GPM6A, GPSM1, GRIA2, GRIN1, GRM5, GTF2IP1, H1-8,
HES4, HNRNPA1P40, HSBP1, HSD11B1L, IGSF21, INSYN1, INTS6L, ITGA6, ITGB1BP2, JPH3, JPH4, KALRN, KCNH3, KCNJ1, KCNJ4, KCNJ9, KCNQ2, KCNQ3, KCNT1, KDM5B, KIAA0408, KIF5A, KPNA7, LAMTOR5, LHX2,
LPAR2, LRP3, LRRC37A5P, LRRC4, LRRC4B, LRRC66, LRRC75B, MAP1B, MAPK8IP2, MAST1, MED19, MGAT5B, MIOX, MN1, MOS, MPPED1, MRPS26, MTCO3P21, MYT1L, NACAD, NBR2, NCAPD2P1, NCDN, NCKIPSD, NDUFB5,
NEUROD6, NFASC, NFIA, NGEF, NME7, NOX1, NPHS1, NPHS2, NPTXR, NR1I3, NRG1, NRGN, NRXN2, NSMCE3, NTF4, NYAP1, OGDHL, OLFM1, OOSP2, PABPC1P11, PABPC1P3, PACSIN1, PAICSP4, PAK5, PALM,
PAN2, PANO1, PCGF2, PCP4L1, PDE8B, PDZD4, PGBD1, PGBD5, PHACTR3, PHF24, PHYHIP, PNMA6A, PNMA8B, POLR1F, POT1, POU3F3, PPFIA1, PPP2R2C, PRKAR1B, PRRT2, PSD, PSD2, PWWP2A, QSER1, RAB11FIP3,
RAB3A, RAB6B, RAD9A, RBFOX2, RECQL5, RHOBTB2, RIMS3, RMI2, RNF157, RNF34, RO60, RP11-12A20.4, RP11-182J1.14, RP11-228M15.1, RP11-690G19.4, RP11-6K23.1, RP11-791G16.2, RP11-829H16.5, RP3-454G6.2, RP5-1187M17.10, RPH3A, RPL17P11, RPL21P132, RPL24P8, RPS15AP38,
RPS27P25, RPS3AP42, RTF1, RTN4R, RUNDC3A, SCAMP5, SEMA3A, SEPTIN3, SH3GL2, SHC3, SLC12A3, SLC13A3, SLC17A7, SLC22A12, SLC22A17, SLC22A6, SLC34A1, SLC4A9, SLC6A7, SLC8A2, SLCO5A1, SMARCD3, SMIM43, SNAP25, SNAPC4,
SNCB, SNRPGP14, SNX29P2, SOHLH1, SOX21, SP8, SPPL3, SSBP3, STAP2, STX18, SULT4A1, SV2A, SYN1, SYN2, SYP, SYT1, TACC3, TBC1D5, TBR1, TCEAL2, TCP11L1, TECTA, THAP3, THRA, TMEM178A,
TMEM252, TMEM59L, TMEM63C, TMEM72, TMEM9, TOGARAM1, TPTE2P6, TRIM3, TSPYL4, TTC33, TTC9B, UMOD, UTP20, VSNL1, WEE2, WNT7B, XXBAC-BCX105D18.9, ZAR1L, ZEB1, ZFPM2, ZFTA, ZIC4, ZNF365, ZNF840P
